Set: ren
Organism: Homo sapiens
Source: Harmonizome dataset GeneRIF Biological Term Annotations
Set type: biological term
Association: gene-biological term associations from literature-supported statements describing functions of genes
Measurement: association by literature curation
renin. Renin catalyzes the first step in the activation pathway of angiotensinogen--a cascade that can result in aldosterone release,vasoconstriction, and increase in blood pressure. Renin, an aspartyl protease, cleaves angiotensinogen to form angiotensin I, which is converted to angiotensin II by angiotensin I converting enzyme, an important regulator of blood pressure and electrolyte balance. Transcript variants that encode different protein isoforms and that arise from alternative splicing and the use of alternative promoters have been described, but their full-length nature has not been determined. Mutations in this gene have been shown to cause familial hyperproreninemia. [provided by RefSeq, Jul 2008] (NCBI Entrez Gene Database, 5972)

Genes (10):
ACE REN PLAT ELAVL1 AGTR1 AGT SERPINE1 CYP11B2 MIR663A MIR181A2
